Organism: Homo sapiens
Source: Harmonizome dataset GeneRIF Biological Term Annotations
Set type: biological term
Association: gene-biological term associations from literature-supported statements describing functions of genes
Measurement: association by literature curation

Genes (15):
ABCC1, ABCG2, CYP19A1, CYP3A7, ESR1, ESR2, HSD17B1, HSD3B1, NR1I2, PPARG, SHBG, SLC17A3, SLCO1B1, SLCO4C1, STS

Set: estrone
A 17-oxo steroid that is estra-1,3,5(10)-triene substituted by an hydroxy group at position 3 and an oxo group at position 17. (Chemical Entities of Biological Interest Ontology, CHEBI_17263)
